ADP binding
Xenopus laevis, Gene Ontology annotations

Binding to ADP, adenosine 5'-diphosphate.

Identifier: GO:0043531
Synonyms: adenosine 5'-diphosphate binding; adenosine diphosphate binding
Parent terms: is a adenyl ribonucleotide binding; is a anion binding
Aspect: molecular function
Evidence codes: IEA electronic annotation; ISS sequence or structural similarity

Genes annotated directly (3):
- apaf1.L (apoptotic peptidase activating factor 1 L homeolog): enables, IEA
- nme3.L (NME/NM23 nucleoside diphosphate kinase 3 L homeolog): enables, ISS
- nme3.S (NME/NM23 nucleoside diphosphate kinase 3 S homeolog): enables, ISS
